primary ovarian follicle growth
Homo sapiens, Gene Ontology annotations

Increase in size of primary follicles including oocyte growth and granulosa and/or theca cell proliferation until more than one layer of granulosa cells is present (preantral follicle).

Identifier: GO:0001545
Parent terms: is a ovulation cycle process; is a developmental growth; part of ovarian follicle development
Aspect: biological process
Evidence codes: ISS sequence or structural similarity

Genes annotated directly (1):
- NR5A2 (nuclear receptor subfamily 5 group A member 2): involved in, ISS
